Organism: Homo sapiens
Source: miEAA, miRPathDB GO Biological process mature

microRNAs (10):
- hsa-miR-224-5p
- hsa-miR-101-3p
- hsa-miR-16-1-3p
- hsa-miR-144-3p
- hsa-miR-214-3p
- hsa-miR-200c-3p
- hsa-miR-181a-5p
- hsa-miR-200b-3p
- hsa-miR-148a-3p
- hsa-miR-429

microRNA set: developmental pigmentation
